# Hepatitis C, Chronic

Organism: Homo sapiens
Source: Comparative Toxicogenomics Database

Marker or mechanism genes (2):
- HP (haptoglobin): PMID 16597321
- ITGB6 (integrin subunit beta 6): PMID 18221819

Therapeutic target genes (2):
- IFNA: PMID 9058296
- IFNA2 (interferon alpha 2): PMID 11454181, 15293138, 15751770, 15951019, 15996025

Identifier: MESH:D019698
